Organism: Mus musculus
Source: Alliance of Genome Resources disease annotations
Evidence codes: IEA electronic annotation

Associated genes (1):
- Erbb3 (erb-b2 receptor tyrosine kinase 3): implicated via orthology, IEA based on ERBB3 (Hsa)

Disease: neuronal intestinal dysplasia type A
An intestinal pseudo-obstruction that is characterized by congenital hypoplasia or aplasia of the sympathetic innervation of the intestine.
Identifier: DOID:0080679
Synonyms: NID A
Parent terms: is a intestinal pseudo-obstruction; is a Familial Visceral Neuropathy
